PMC6664756-12915 2019 679 MOESM2 ESM.xls-Table S7 DRGs In ELF1-DOX-Ensembl ELF1
Homo sapiens, Enrichr library Rummagene transcription factors

Study: PMC6664756
Set type: gene sets mined from supplementary tables of open-access papers
Resource: https://rummagene.com/

Genes (36):
- ALAD (aminolevulinate dehydratase)
- ANKRD52 (ankyrin repeat domain 52)
- ATF5 (activating transcription factor 5)
- ATM (ATM serine/threonine kinase)
- ATP6V0D1 (ATPase H+ transporting V0 subunit d1)
- B3GAT3 (beta-1,3-glucuronyltransferase 3)
- B4GALT2 (beta-1,4-galactosyltransferase 2)
- BAK1 (BCL2 antagonist/killer 1)
- COMMD9 (COMM domain containing 9)
- DCAF13 (DDB1 and CUL4 associated factor 13)
- ECH1 (enoyl-CoA hydratase 1)
- EIF4A3 (eukaryotic translation initiation factor 4A3)
- ELOVL1 (ELOVL fatty acid elongase 1)
- FERMT3 (FERM domain containing kindlin 3)
- HSD17B11 (hydroxysteroid 17-beta dehydrogenase 11)
- IPO13 (importin 13)
- KRI1 (KRI1 homolog)
- LPCAT4 (lysophosphatidylcholine acyltransferase 4)
- NABP2 (nucleic acid binding protein 2)
- NDUFA3 (NADH:ubiquinone oxidoreductase subunit A3)
- NEURL4 (neuralized E3 ubiquitin protein ligase 4)
- NT5C (5', 3'-nucleotidase, cytosolic)
- PPM1M (protein phosphatase, Mg2+/Mn2+ dependent 1M)
- PUS1 (pseudouridine synthase 1)
- QRSL1 (glutaminyl-tRNA amidotransferase subunit QRSL1)
- REXO4 (RNA exonuclease 4)
- ROM1 (retinal outer segment membrane protein 1)
- SENP3 (SUMO specific peptidase 3)
- SLC4A2 (solute carrier family 4 member 2)
- SPRYD4 (SPRY domain containing 4)
- TBCK (TBC1 domain containing kinase)
- TFIP11 (tuftelin interacting protein 11)
- TMEM86B (transmembrane protein 86B)
- TRIM35 (tripartite motif containing 35)
- TRMO (tRNA methyltransferase O)
- URI1 (URI1 prefoldin like chaperone)
